# cellular response to hydrogen peroxide (GO:0070301)

Organism: Rattus norvegicus
Source: miEAA, GO Annotations indirect mature

microRNAs (24):
rno-miR-138-5p rno-miR-145-5p rno-miR-143-3p rno-miR-200a-3p rno-miR-30a-5p rno-miR-206-3p rno-miR-34a-5p rno-miR-146b-5p rno-miR-15b-5p rno-miR-9a-5p rno-miR-93-5p rno-miR-208b-3p rno-miR-135a-5p rno-miR-351-3p rno-miR-350 rno-miR-21-5p rno-miR-29a-3p rno-miR-16-5p rno-miR-1-3p rno-miR-433-3p rno-miR-146a-5p rno-miR-17-5p rno-miR-19b-3p rno-miR-140-5p
